regulation of integrin activation
Sus scrofa, Gene Ontology annotations

Any process that modulates the frequency, rate, or extent of integrin activation.

Identifier: GO:0033623
Synonyms: regulation of integrin complex activation
Parent terms: is a regulation of protein-containing complex assembly
Regulates: regulates integrin activation
Child terms with annotated genes: negative regulation of integrin activation (2); positive regulation of integrin activation (6)
Aspect: biological process
Evidence codes: IEA electronic annotation

Genes annotated directly (3):
- FARP2 (FERM, ARH/RhoGEF and pleckstrin domain protein 2): involved in, IEA
- FBLIM1 (filamin binding LIM protein 1): involved in, IEA
- SELP (selectin P): involved in, IEA

Further genes annotated to more specific terms (8):
- CDH17 (cadherin 17)
- SKAP1 (src kinase associated phosphoprotein 1)
- PTGER4 (prostaglandin E receptor 4)
- FERMT2 (FERM domain containing kindlin 2)
- FERMT1 (FERM domain containing kindlin 1)
- JAM3 (junctional adhesion molecule 3)
- PIEZO1 (piezo type mechanosensitive ion channel component 1)
- RASIP1 (Ras interacting protein 1)
